Organism: Homo sapiens
Source: TFLink, small- and large-scale evidence

Targets (1318):
IGFBPL1, AFF1, CFAP91, ALG14, SASH1, ZBTB2, CAPN7, SMARCAL1, MYO1A, OSBPL8, SAFB2, FLNB, KIR3DX1, SS18L1, PNN, UCHL1, LRRC8B, ARHGAP15, OR2A14, SORT1, PPIG, OR52D1, MRI1, NEB, BMX,
ACACA, ZNF385B, MRPS31, TPBG, C8orf76, TTC8, TCTN3, SMARCE1, CD86, GPR15, TBC1D23, OPA1, JAG1, ADGRL2, LRRC27, GOLGA7, SLC25A51, HBP1, SH3TC2, GBP7, CTNNB1, USP15, ALB, MARF1, CNNM2,
OSR1, JMJD1C, DRGX, RPS6, TMTC2, SLC12A8, SPATS2L, RBBP6, SSTR5, ZNF23, AHCTF1, DCBLD2, MSRB3, TPD52, PPP2R1A, SLC15A4, FARSB, NHP2, SEM1, ZNF429, F2RL2, ATP6V1C1, VARS2, ETS1, ERC2,
SLC1A3, SIAH1, RIMS1, UBR4, DGKI, SOX5, FABP5, SNX2, HS2ST1, TARS2, CYRIB, CHD7, LRIT3, PABPC1, MEIS2, ESAM, SOX9, ANKHD1, IGF2BP3, EVI5, PATJ, SF1, DTNA, LARGE1, ATP6V0D2,
PIGS, CYP19A1, ANAPC15, NDUFS1, FUZ, LAMA3, CH25H, RNF130, LNX1, SLTM, RAD51B, IL16, DBP, YPEL5, STRN3, CSN1S1, NFE2L3, ECT2L, POFUT2, TJP1, MZT2A, AOPEP, DSCAML1, MPP7, TAF15,
MTUS1, SHB, LGALSL, LIMCH1, EIF4H, UBE4B, TSPAN9, CCSER2, UBR3, ZNRF3, IFT54, SPPL2B, GCC2, TRIP12, SESN1, URI1, ZBTB41, UBN1, NRIP1, RACGAP1, PDCD11, RFC1, SYNE1, NEO1, DCUN1D2,
TYW2, CHUK, PKN1, PPM1N, SEMA6A, CD4, OR51B5, POU2F1, B4GAT1, CCDC81, FYN, ACSL5, SORBS2, SEC13, PTTG1IP, WLS, FAM114A1, TMEM52B, CALM2, ARSB, MYO1B, ANAPC5, PSMA7, GNG2, ZNF10,
SLC12A1, ASS1, SNAP23, SHH, POU6F2, TRPM3, ABRACL, RNF34, DPYS, PRTFDC1, GAK, TXNDC11, TMEM41B, ACAD10, NUDT15, KPNA4, SYNPR, BANP, CDH8, SLC7A8, GTF3C3, SLC9A4, MDN1, XBP1, ATP2A2,
KLRC1, CNTRL, ATP11A, OSTF1, NLGN1, IFT38, ZNF891, DHRSX, HNRNPU, MACROH2A1, AATF, WT1, HGD, MUC7, NMU, KIAA1217, ZNF830, ROBO2, PTPN12, ATG14, DLGAP2, NIBAN3, TMEM131, VPS29, PKM,
INSL6, CALM1, SF3B6, CNOT1, SUV39H2, ARMH3, FAM13C, UBC, RSBN1, CNTLN, MRPS18C, TGFBR3, DST, DICER1, CA5B, HHIP, DKK1, CHMP1B, SSC5D, CXCR4, CFTR, DCX, H4C1, PHF14, KDM5C,
ARHGAP10, GALNT7, MAGI1, COQ4, NFRKB, AGR2, CNIH4, MAPK10, FAM135B, LIFR, CORO1C, NT5C3A, PCGF6, BPIFB2, ZNF106, HNRNPD, NRDC, C11orf42, FERMT3, TXNRD2, SEC14L1, AOAH, LMO3, GPR161, KANSL1L,
UPF1, FCRLA, WNK1, CLYBL, CTNNA3, ANTXR2, FRRS1, METTL9, SLC25A31, OTUD7B, BHMT, DCT, PDE4D, SRSF1, TRIO, MCTP2, RPL22, PPFIBP1, SELL, GRK4, RAI14, CSTPP1, GFER, ZNF217, TMEM260,
NAPEPLD, SPINK1, PBRM1, TACSTD2, SLC44A1, SCAF1, USP6NL, FEZ2, SERPINB7, VTCN1, EPRS1, PEX5L, SP110, CPLX4, TBCK, DYNLRB1, KTN1, METTL25, PPIP5K2, CPNE4, TNFRSF10B, EID1, REST, STARD6, ADAM28,
SPRED2, NR1H2, HIVEP1, NGF, GAS6, NAE1, MFSD1, MRM3, SH3D19, MOCS2, TRAJ20, STRC, DIS3L, ARSL, CWC27, DCUN1D4, CCDC186, SDCBP, ASAP1, OTUD4, STAU1, AP2M1, GK, MGMT, GSE1,
SNTG1, TBC1D4, WDR4, C12orf76, RBM47, PCDH17, TTC28, MITF, HSD17B4, CUL3, CXXC5, MFAP3, MTREX, MARK3, TBC1D14, BCL2L1, TAF2, PIPOX, CDK12, C2orf92, MYO1D, CAPN2, WBP11, RAD9B, GDF15,
ARHGEF28, SNX8, USP28, TRAJ34, CELF2, ENTPD1, SLC3A1, GNAL, TCF4, TBC1D2B, AP3S1, KCTD9, UTP3, MMACHC, PIGA, POR, QPCT, SPEF2, EPS8, HTR3B, CLCN3, UBR5, STX8, VGLL4, GTPBP8,
HAS3, IQCH, C6orf89, THBS4, PRKCE, SKAP2, BBX, DENND2B, H2BC1, S100G, IPCEF1, LRRK1, MCTP1, ZNF791, NT5DC2, GPATCH4, CREB1, CCT6B, PLEKHF2, GORASP2, ENOX1, SRGAP3, PALLD, GOLGA1, NSRP1,
XYLT1, FOXP1, KHDRBS3, SRR, RUFY3, TXNRD3, SHOC1, ZNF207, DMRTA2, TAX1BP1, NSMAF, DENND3, NMRAL1, PTPN4, DNAI4, MPV17L2, FBN2, GIN1, NEDD4L, UTS2B, CCNE1, SNX9, PIEZO2, FUBP1, RSRC1,
DEPDC5, RANBP2, CALCOCO1, WSCD1, LGSN, ZCCHC8, DNAJB1, AUTS2, ERC1, COQ2, CLN3, RGS5, MSL2, ASMTL, ATP10D, KLHL23, UGT2B7, ITCH, TECPR2, FBXO11, VAPA, TLR10, CDIP1, CAMTA1, LIPM,
NSUN6, ENPP6, EXPH5, SPTBN1, CNOT2, CLEC1B, PTS, ZNF571, BSPRY, GIPC2, DCTN1, ATP5MK, PGM5, PSMB4, ELP2, KIF15, ATG12, MAP4K4, FAM114A2, PDLIM5, DDX10, CRPPA, RPL38, ATP6V1B2, CCDC122,
ZBTB35, RNF217, PTP4A1, SPAG6, U2SURP, METTL17, ATP6V0A4, SMG1, ITIH4, RASAL2, OR5V1, PTPRM, HMOX2, PHLPP1, CHN2, NRG3, FBXO34, BAALC, PKN3, FAR1, DOK5, HECTD1, WASHC2C, EIF3F, RBM46,
TOR1AIP2, ARMH4, CDKL3, UBE2I, NDUFV2, PNPLA6, WDR74, CCDC159, HES3, TRAJ35, EYS, TMPO, GRM8, TTC21B, TNIK, INKA2, NEK7, TTC4, LGI1, C18orf54, USPL1, GNPTAB, TLE4, CYP20A1, CSTF1,
CFAP126, EMCN, LTBP1, MATR3, ARFIP1, P2RX6, PKIB, CD47, SRSF9, GATB, KDM4B, KDM1A, SHC4, MYO9A, ZEB2, ELL2, SLC10A6, FOXJ3, UBA1, RPA1, FOCAD, TSPAN8, RAB30, DYRK4, MTBP,
FAM168A, BKGD, NDEL1, TLE6, ALKBH3, INTS10, CYP39A1, ITFG1, ANKS1B, IL33, CSMD3, HNRNPA3, TRAPPC12, RELCH, SCML4, PPP1CB, IGSF9B, UST, APC, G2E3, KIF1B, CDH20, LRBA, RIF1, SGIP1,
MAST4, KCNH5, ANKRD44, KRTAP21-2, USP3, EFR3A, ZKSCAN1, CCDC192, DECR1, IQCK, SSBP3, GLYATL1, LAMB1, TAPT1, NSF, TBX15, RPL17, TFAP2A, SEMA3C, GGA3, ODAD2, FLAD1, IMMP1L, TBC1D31, KMT2A,
CACTIN, MALSU1, PTBP2, ARHGAP19, LGALS3BP, OR6C70, PTGER2, RESF1, ZNF639, CDCA2, HTR2A, AKAP9, ADD1, KIDINS220, KIAA0513, FCHSD2, ADGRF4, SHC2, USP33, LIPJ, CERS5, BTF3, MUC15, POLA1, GREB1L,
CUEDC1, KATNAL1, ATM, FOXN3, SMARCA2, DENND4A, USP34, TES, BIRC3, SPP1, PTPRB, CCDC141, PEX14, KCNMA1, MMP20, TRAPPC3, LIN54, SLX4IP, GCNT3, DYM, CAAP1, RPL37, RPS6KB2, JKAMP, COL6A3,
TMED3, CTSA, DLGAP1, DNAJC21, SPDL1, ERGIC2, FOXP2, RBM39, APOO, OMA1, MDGA2, IL5RA, FAM169A, WARS1, KPNB1, TRUB2, HTR2B, SLC17A5, GTF2H4, TENM3, MICAL1, PIP4P2, TYRP1, MARCHF10, TRAJ21,
KLF5, LAMC1, DOCK2, CALM3, CDK1, NDUFA9, MBIP, CLTC, JAZF1, ANKAR, RAF1, ZNF540, TMEM177, RASA2, BFSP1, NAALAD2, CRYZL1, SENP6, ERBIN, POF1B, ZNHIT3, REXO2, CLK4, DNAH9, TERF1,
ELAVL2, SETD6, CENPU, NAA15, GNRH1, MYO1H, MVB12B, BPNT1, SMIM30, DAAM1, SETD5, PDK1, TUT1, ODF1, PHOX2B, TIGAR, TRAPPC9, INTS5, AHSA2P, HUS1, TNKS, NFIB, DDX52, CACNA1G, ZFR,
SEL1L, KIAA1143, CFHR3, PSMD1, TRIM37, CLPB, INTS7, SCUBE1, PIK3CB, KCNMB3, RRAS2, SCGB2B2, ARHGAP21, BRCA1, STT3A, CHD6, TMBIM6, ZNF80, PPP1CC, KCNK9, CLC, ANKRD60, STX5, USP48, MGST1,
FMR1, NR3C1, GNA12, KDSR, KCTD1, NUP93, CCDC6, TRAPPC3L, PEAK1, COL28A1, SVOPL, PCLAF, VCX3B, FBXW7, ACP3, CTIF, CDYL, SLC39A11, FBXO36, DOCK4, PCNX4, ZFP91-CNTF, PPM1B, ARFGAP3, SALL4,
HK3, DMXL2, ANKHD1-EIF4EBP3, GEN1, UNC79, SLC5A12, ZDHHC2, PUM2, XPNPEP1, ALKBH5, CEMIP2, AHR, DLG2, SLC5A10, GALNTL5, HSD17B2, VLDLR, XPO5, YWHAZ, PDP1, CREB5, ZNF781, FAM228B, C12orf60, FLVCR1,
AKAP1, VAV3, CFAP299, ODF2, INSC, INPP4B, PARP8, GLOD4, MYOM2, DNAJC24, TRMT1, DNAAF11, HMGB1, TRIT1, PAK3, CFAP20, FBXL14, FHIP1B, MYBL1, PIAS2, PIAS1, TBXAS1, SNAI2, CHP1, COX16,
RAB3D, GAS2, HSP90B1, KMT2C, EPHA4, PIGW, H2AC1, FTO, NIN, SIMC1, NLGN4X, VSIG1, DNAJB4, RBMS1, ARIH1, TMEM168, COL15A1, FBXO38, TBC1D19, FOXK2, SS18, AKTIP, IL7, EEF1AKMT2, ANKRD10,
SKP2, SLC15A5, AGAP3, MAPK4, IMPA2, KAZN, TTC13, SYNE2, EPB41L3, VCP, MS4A1, ARID1B, ZNF219, SESTD1, PSMB1, ATP9B, IL13RA2, TAFA2, DNAJB12, EBAG9, FRMD6, GRWD1, ATOSA, RAPGEF5, MFSD12,
PHF19, RPS7, MRPS23, C14orf39, TENM2, LRP8, NDRG1, AP2B1, LDHA, NXN, TFAP2D, NVL, CLASP2, SUN1, CDH13, CXCL10, ANKRD6, CYTH3, CAB39L, SLAIN2, SCYL2, ACTN2, MAP4K3, C1orf141, CTR9,
KLHL27, TNK1, USP50, ENSA, ELP4, ALDH3A2, SPIRE1, PDPK1, ETFBKMT, HEXB, TARS3, HNRNPC, ATG16L1, ZNF16, BRCA2, GABRA1, ZZEF1, CPNE6, B3GLCT, EGLN3, EHBP1, KDM2A, TRAK2, USP47, BTLA,
RAB11A, TFDP3, ADARB2, PSMG2, KHSRP, MAP2K5, LPP, PYROXD1, KIF21A, ERMARD, FN1, KCNMB2, ALDH1A2, GLT8D2, CCDC175, TG, ATP6V1D, TXNDC5, ZDHHC17, ARNT, ANO3, POLR1F, SUGT1, CRADD, ZBTB38,
UBE2E3, POLD3, BRPF1, EPDR1, PRKCH, NFIA, GIP, NELL1, DPP4, BTNL2, NR2E1, PLCB1, PTP4A2, BRD2, TMEM270, RTN2, THUMPD3, WDR17, GORAB, CHRM3, F8, FXR1, NAV3, OR6C74, CHD9,
PIK3R4, RNMT, ZFP30, DYNC2I2, RPS6KA5, ECT2, INSIG2, ESR1, PCNX2, TAS2R7, ATXN7, ZFAND6, GDE1, CYB5R4, LMO1, DCP1B, DOCK11, DCUN1D5, NUF2, NKTR, STARD13, ZAR1L, ASPH, DNAJC5G, TRPM8,
SDHC, GMDS, SNRPE, ZNF490, GRAMD2B, DLEU1, ATP10B, KANK1, NKAIN2, ARPC2, TIAM2, SDC2, TRMT9B, SCIN, OLFM3, ZDHHC13, TRIP4, FAABTP, NIPAL2, MC2R, DNAJB6, LCP2, SEMA3A, CMPK2, KCNN2,
STX16, PACSIN2, EPHA7, ZBTB20, HAPLN1, HOXB2, CDH2, PRCP, CCDC59, FAP, CDON, CCNL1, GBE1, HNRNPR, ADGRD1, SNX24, DPP9, CLEC2D, RABGAP1, PRDM6, UHRF2, STRN4, EPHA2, ART3, TRAJ37,
DNM3, NRXN1, GSPT1, PRKAG2, TMEM205, MACO1, ITGB1, LIPH, LDHC, MTF2, CLIC5, ARHGEF10, TOR1AIP1, CLDN18, PRMT9, KDM4C, ZNF714, ADK, TMEM209, SLC9A2, FARP1, CPAP, CTTNBP2, GSTCD, TECR,
SMARCD2, BACE2, N4BP2L2, ARID1A, C3orf38, ZGRF1, FGF7, RASSF1, RBM48, FNDC3B, SRP68, PROS1, POC1A, MCC, SLMAP, RSPRY1, GK3, CEP57, METRNL, PGM2L1, KLHL7, PPFIA1, DKK2, ADAMTS10, DENND5A,
PPP6R3, AAAS, ENAH, UGT1A4, FBXL17, GPR141, NFU1, H2BC15, SGCE, TM9SF3, L3HYPDH, C5orf58, ANGPT1, NDUFV3, POLDIP3, MUSK, KIZ, HMGCL, ULK4, ERMAP, NDUFB5, MET, NELL2, WBP2, COBLL1,
UBIAD1, FRMD5, DNM2, CPB1, GAS7, FRG1, PTPN13, DHPS, TTI2, FHL2, VPS13D, PGM3, ALG10, GLS, SETDB2, TEX56P, PNLDC1, MYO1E, NRG4, SUSD1, GCG, CHSY1, NHLRC1, BLTP1, ITFG2,
FAM13A, IDO1, BACH2, PALM2AKAP2, TXNDC2, LARP7, TLN2, TRAJ38, HMGCS1, H3C1, UGT1A1, ZC2HC1B, SOCS4, STX18, DDX5, FASTK, PCBP3, NTAN1, SIAE, A3GALT2, DIAPH3, AURKA, ZNF775, CLEC9A, RPL27,
PHACTR2, CRISP3, PSMD14, NEXN, TIAM1, MMP2, ITGA6, AGO2, ASB9, SEPTIN11, SLC25A13, LBR, SEC11C, FGF10, TRIOBP, MTFR1, PCNX1, RAB3C, PABPC4L, SUPT4H1, CDH12, NEK3, ADNP, HELQ, MRPS27,
PSKH2, ARHGAP28, CITED2, GALNT13, NAF1, GABRR1, SHQ1, LDB2, IPO11, ANXA5, SLIT2, PPP2R5C, TBCA, NUP205, GAS2L3, GCLC, BIRC6, LIPN, WDHD1, SPAG9, ARPP21, DPYSL2, MPL, SMARCC2, PPFIA2,
LIPG, BCAS3, WWC2, GNPNAT1, MIER1, SMG7, DAG1, AZIN1, OPCML, ATG5, FNBP4, AFP, DCC, GEMIN8, TLCD4, RASSF5, VPS35, SECISBP2L, HDAC9, MARCHF4, POGLUT3, CSDE1, HLA-DMA, COA1, INTS6,
PARN, APBB2, DDC, WDR7, LRCH3, LIMA1, SH2D4A, TAF1D, ZNF169, STRBP, FRMD4B, TCF12, PRTG, GRIN2B, MRPL30, GLI3, ANKRD12, HSPB3, ZFPM2, EI24, CCIN, SEC24D, DHDDS, MUSTN1, DMD,
SNX19, STIL, GSDME, GPR21, TCTN1, GALNT11, GANC, C6orf52, MYCBP2, HMGB2, ASAH1, SLC35D2, RCOR3, EBLN1, RALGPS2, SVBP, MIS18BP1, BZW1

Transcription factor: PAX3 (paired box 3)
